Organism: Homo sapiens
Source: Gene Ontology annotations
Aspect: cellular component
Evidence codes: IDA direct assay; IPI physical interaction; NAS non-traceable author statement

Genes annotated directly (3):
- IL6 (interleukin 6): part of, IDA PMID:12829785; IDA PMID:2261637; NAS PMID:30279168; IPI PMID:36930708; 1 more
- IL6R: part of, IDA PMID:12829785; IDA PMID:2261637; NAS PMID:30279168; IPI PMID:36930708; 1 more
- IL6ST (interleukin 6 cytokine family signal transducer): part of, IDA PMID:12643274; IDA PMID:12829785; IDA PMID:2261637; NAS PMID:30279168; 2 more

GO term: interleukin-6 receptor complex
A hexameric protein complex consisting of two molecules each of interleukin-6, interleukin-6 receptor alpha chain, and gp-130.
Identifier: GO:0005896
Synonyms: IL-6 receptor complex
Parent terms: is a plasma membrane signaling receptor complex
